# Autophagy

Organism: Saccharomyces cerevisiae
Source: YeastEnrichr library KEGG 2019
Set type: genes taking part in a curated pathway

Genes (85):
- RAS1 (Ras family GTPase RAS1)
- LCB1 (serine C-palmitoyltransferase LCB1)
- YPT7 (Rab family GTPase YPT7)
- SEC17 (alpha-soluble NSF attachment protein SEC17)
- SNF1 (AMP-activated serine/threonine-protein kinase catalytic subunit SNF1)
- AVT4 (Avt4p)
- SAK1 (serine/threonine protein kinase SAK1)
- VAM7 (Vam7p)
- TOS3 (serine/threonine protein kinase TOS3)
- RIM15 (protein kinase RIM15)
- TPK1 (cAMP-dependent protein kinase catalytic subunit TPK1)
- ATG3 (Atg3p)
- ATG8 (ubiquitin-like protein ATG8)
- ELM1 (serine/threonine protein kinase ELM1)
- PCL5 (Pcl5p)
- GCN4 (amino acid starvation-responsive transcription factor GCN4)
- ARP3 (actin-related protein 3)
- YKT6 (palmitoyltransferase YKT6)
- KCS1 (inositol polyphosphate kinase KCS1)
- ATG38 (Atg38p)
- MON1 (guanine nucleotide exchange factor MON1)
- TAP42 (Tap42p)
- ATG11 (autophagy protein ATG11)
- ATG10 (E2-like conjugating enzyme)
- PEP5 (tethering complex subunit PEP5)
- KOG1 (ubiquitin-binding TORC1 subunit KOG1)
- ATG22 (Atg22p)
- YMR1 (phosphatidylinositol-3-phosphatase YMR1)
- LCB2 (serine C-palmitoyltransferase LCB2)
- CCZ1 (Ccz1p)
- ATG9 (autophagy protein ATG9)
- SEC18 (AAA family ATPase SEC18)
- GCN2 (serine/threonine-protein kinase GCN2)
- ARP2 (actin-related protein 2)
- TOR1 (phosphatidylinositol kinase-related protein kinase TOR1)
- PEP3 (tethering complex subunit PEP3)
- TIP41 (Tip41p)
- VPS41 (Vps41p)
- PRB1 (proteinase B)
- TPK2 (cAMP-dependent protein kinase catalytic subunit TPK2)
- VAM6 (Vam6p)
- ATG29 (Atg29p)
- AVT3 (Avt3p)
- ATG4 (cysteine protease ATG4)
- VPS15 (ubiquitin-binding serine/threonine protein kinase VPS15)
- ATG16 (Atg16p)
- LST8 (TOR complex subunit LST8)
- VPS34 (phosphatidylinositol 3-kinase VPS34)
- ATG13 (serine/threonine protein kinase regulatory subunit ATG13)
- SLT2 (mitogen-activated serine/threonine-protein kinase SLT2)
- RAS2 (Ras family GTPase RAS2)
- VAM3 (SNAP receptor VAM3)
- ATG1 (serine/threonine protein kinase ATG1)
- VPS30 (beclin 1)
- ATG5 (Atg5p)
- ATG15 (triglyceride lipase ATG15)
- MSN4 (stress-responsive transcriptional activator MSN4)
- ATG7 (Atg7p)
- ATG21 (Atg21p)
- TOR2 (phosphatidylinositol kinase-related protein kinase TOR2)
- ATG17 (protein kinase regulatory subunit ATG17)
- MSN2 (stress-responsive transcriptional activator MSN2)
- SUI2 (translation initiation factor eIF2 subunit alpha)
- PPH21 (phosphoprotein phosphatase 2A catalytic subunit PPH21)
- ATG31 (Atg31p)
- VPS33 (tethering complex ATP-binding subunit VPS33)
- ARG82 (inositol polyphosphate multikinase)
- VTI1 (v-SNARE protein VTI1)
- VPS3 (CORVET complex subunit VPS3)
- ATG12 (Atg12p)
- TPK3 (cAMP-dependent protein kinase catalytic subunit TPK3)
- ATG23 (Atg23p)
- SCH9 (serine/threonine protein kinase SCH9)
- UME6 (DNA-binding transcriptional regulator UME6)
- VPS16 (tethering complex subunit VPS16)
- ATG14 (Atg14p)
- PPH22 (phosphoprotein phosphatase 2A catalytic subunit PPH22)
- PEP4 (proteinase A)
- ATG27 (Atg27p)
- ATG2 (Atg2p)
- ATG18 (phosphoinositide binding protein ATG18)
- PHO85 (cyclin-dependent serine/threonine-protein kinase PHO85)
- VPS45 (Vps45p)
- VPS8 (CORVET complex membrane-binding subunit VPS8)
- YSP3 (putative subtilisin-like protease YSP3)
